PDE7B
Homo sapiens, miEAA, miRTarBase mature

microRNAs (29):
- hsa-miR-1233-5p
- hsa-miR-1273h-5p
- hsa-miR-1305
- hsa-miR-149-3p
- hsa-miR-30b-3p
- hsa-miR-335-3p
- hsa-miR-3689a-3p
- hsa-miR-3689b-3p
- hsa-miR-3689c
- hsa-miR-4426
- hsa-miR-4647
- hsa-miR-4662b
- hsa-miR-4717-3p
- hsa-miR-4728-5p
- hsa-miR-4736
- hsa-miR-607
- hsa-miR-6715a-3p
- hsa-miR-6715b-3p
- hsa-miR-6778-5p
- hsa-miR-6779-5p
- hsa-miR-6780a-5p
- hsa-miR-6785-5p
- hsa-miR-6799-5p
- hsa-miR-6808-5p
- hsa-miR-6883-5p
- hsa-miR-6893-5p
- hsa-miR-7106-5p
- hsa-miR-766-5p
- hsa-miR-940
